Organism: Danio rerio
Source: Gene Ontology annotations
Aspect: cellular component
Evidence codes: IBA biological aspect of ancestor; IEA electronic annotation

Genes annotated directly (2):
- tp53inp2b (tumor protein p53 inducible nuclear protein 2b): is active in, IBA | located in, IEA
- si:ch211-260e23.9 (si:ch211-260e23.9): is active in, IBA | located in, IEA

Genes annotated directly: located in, IEA (18):
ambra1a, ambra1b, atg4b, becn1, fyco1a, gabarapa, gabarapb, map1lc3cl, nbr1a, nbr1b, ncoa4, optn, pik3r4, rab44, tbc1d5, tp53inp2a, vps33a, wipi2

Genes annotated directly: is active in, IBA (9):
tbc1d14, atg14, atg9b, atg13, sting1, tbc1d25, rab3gap2, tbc1d12b, atg5

Further genes annotated to more specific terms (11):
atg16l1, atp6ap2, jmy, snap29, stx17, tecpr1a, tex264b, tm9sf1, tmem150b, wdr81, ykt6

GO term: autophagosome
A double-membrane-bounded compartment that engulfs endogenous cellular material as well as invading microorganisms to target them to the lytic vacuole/lysosome for degradation as part of macroautophagy.
Identifier: GO:0005776
Synonyms: autophagic vacuole
Parent terms: is a vacuole
Child terms with annotated genes: autophagosome membrane (13)
